formate transport
Escherichia coli K-12, Gene Ontology annotations

The directed movement of formate into, out of or within a cell, or between cells, by means of some agent such as a transporter or pore.

Identifier: GO:0015724
Parent terms: is a monocarboxylic acid transport
Aspect: biological process
Evidence codes: EXP inferred from experiment; IBA biological aspect of ancestor; IEA electronic annotation; IMP mutant phenotype

Genes annotated directly (4):
- focA (formate channel FocA): involved in, IMP PMID:20041954; IMP PMID:8022272; IEA; IBA
- focB (formate channel FocB): acts upstream of or within, EXP PMID:30247527 | involved in, IBA
- yfdC (inner membrane protein YfdC): involved in, IBA
- nirC (nitrite transporter NirC): involved in, IBA
